microRNA set: GO0046658 anchored to plasma membrane
Species: Mus musculus
Database: miEAA, miRWalk GO mature

microRNAs (1):
- mmu-miR-124-3p
